Organism: Homo sapiens
Source: Enrichr library Jensen COMPARTMENTS
Set type: proteins located in a subcellular compartment
Resource: http://compartments.jensenlab.org/

Genes (94):
ADAMTS13, AK2, ANPEP, BTK, C1GALT1C1, CALM1, CALM2, CALM3, CD19, CD2, CD33, CD34, CD36, CD38, CD4, CD48, CD63, CD7, CD8A, CD9, CDKN2D, CLEC1B, DDT, ESAM, F11,
F2, F2R, F3, FCER1G, FCGR2A, FLNA, FUT4, GATA1, GP1BA, GP1BB, GP5, GP6, GP9, GYPA, HBA1, HPSE2, HSA-MIR-105-5P, HSA-MIR-10A-5P, HSA-MIR-195-5P, IL11, IL3, ITGA2B, ITGAV, ITGB3, KDR,
KITLG, KNG1, KNSTRN, LCK, LCP2, LRG1, LRR1, MAEA, MED29, MIR571, MOK, MPL, MTHFR, MYH9, NAAA, NBEAL2, OSGEP, P2RY1, P2RY12, PF4, PITHD1, PLCG2, PNN, PROM1, PTK2B,
PTPRC, RAP1A, RAP1B, RUNX1, SELL, SELP, SELPLG, SRC, SYK, TBX21, TBXA2R, THPO, TMEM245, TRAF4, VPS33B, VWF, WDTC1, YWHAZ, ZAP70

Gene list: Glycoprotein Ib-IX-V complex
